Gene list: PPARG-20887899-3T3-L1 PREADIPOCYTE CELLS-MOUSE
Species: Mus musculus (genes given as human orthologs)
Database: Harmonizome dataset ChEA Transcription Factor Binding Site Profiles
Study: PMID:20887899
Set type: transcription factor binding site profile
Association: gene-transcription factor binding site profile associations from low-throughput or high-throughput transcription factor functional studies
Measurement: association by data aggregation

Genes (2166):
A1BG, A4GALT, AACS, AAR2, AARS1, AARSD1, AATF, ABCA9, ABCB10, ABCB4, ABCC5, ABCD1, ABCD2, ABCD3, ABCG1, ABCG2, ABHD1, ABHD11, ABHD17C, ABHD18, ABHD5, ABL1, ABLIM1, ABR, ABRACL,
ABRAXAS1, ACAA1, ACACA, ACAD9, ACADM, ACAP2, ACBD5, ACCS, ACE, ACE2, ACER2, ACO1, ACO2, ACOT1, ACOT2, ACOT7, ACOX1, ACP2, ACSBG1, ACSL1, ACSL5, ACTA1, ACTB, ACTG2, ACTL7B,
ACTN4, ACTR1A, ACTR5, ACTRT3, ACVR1, ACVR2A, ADAM17, ADAM21, ADAM23, ADAM30, ADAMTS15, ADAMTS2, ADAMTS7, ADAMTS8, ADAT2, ADCK2, ADCY10, ADCY5, ADCY6, ADCY7, ADCY8, ADCY9, ADCYAP1R1, ADD1, ADD3,
ADGRE5, ADGRG1, ADGRG7, ADGRL3, ADH4, ADH5, ADH7, ADHFE1, ADIPOQ, ADM, ADORA1, ADPRHL1, ADRA1D, ADRB1, ADRB2, ADRM1, AEBP2, AFAP1, AFAP1L2, AFF1, AFF3, AFG1L, AGA, AGFG1, AGK,
AGMAT, AGPAT1, AGPAT3, AGPAT4, AGXT, AHCYL1, AHCYL2, AHNAK, AIP, AIRE, AK2, AK5, AKAIN1, AKAP6, AKR1D1, AKR1E2, AKT1S1, AKT3, ALAD, ALAS2, ALCAM, ALDH18A1, ALDH1A2, ALDH1A3, ALDH1L1,
ALDH3B1, ALDH3B2, ALDH9A1, ALG14, ALG9, ALKBH5, ALMS1, ALOX5AP, ALOXE3, ALS2, AMDHD2, AMN1, AMOTL1, AMOTL2, ANAPC1, ANAPC10, ANAPC7, ANGPT1, ANGPT2, ANGPTL2, ANGPTL4, ANGPTL7, ANK3, ANKEF1, ANKH,
ANKRD11, ANKRD13C, ANKRD17, ANKRD24, ANKRD28, ANKRD33, ANKRD34A, ANKRD44, ANKRD50, ANKS1A, ANO6, ANTXR2, ANXA1, ANXA2, ANXA3, ANXA5, AOC3, AOX1, AP1AR, AP3S1, AP4M1, AP5S1, API5, APLF, APLP2,
APMAP, APOA1, APOBEC4, APOC2, APOOL, AQP7, ARCN1, AREL1, ARF6, ARFGAP2, ARG2, ARHGAP1, ARHGAP11A, ARHGAP12, ARHGAP21, ARHGAP23, ARHGAP24, ARHGAP25, ARHGAP26, ARHGAP27, ARHGAP29, ARHGAP40, ARHGAP5, ARHGAP9, ARHGEF10,
ARHGEF18, ARHGEF28, ARHGEF37, ARHGEF40, ARID1A, ARID1B, ARID2, ARID5B, ARL2, ARL5C, ARMC12, ARMC6, ARMCX1, ARMH1, ARNT2, ARPC4, ARPC5, ARPP19, ARRDC1, ARSB, ARSJ, ART3, ARTN, ASAP1, ASAP2,
ASB15, ASCC2, ASCL4, ASF1B, ASNS, ASPNAT, ASPRV1, ASTN2, ASXL1, ATE1, ATF4, ATF7IP, ATG10, ATG101, ATG2A, ATG4C, ATG5, ATG7, ATL2, ATL3, ATOH8, ATP10A, ATP10B, ATP10D, ATP13A3,
ATP1A4, ATP1B3, ATP4B, ATP5F1A, ATP5MC2, ATP5PO, ATP6V0A1, ATP6V0A4, ATP6V0E1, ATP6V1C1, ATP6V1E1, ATP6V1G3, ATP6V1H, ATP8B1, ATP8B2, ATRAID, ATXN1, ATXN10, ATXN2, ATXN7L1, AUP1, AURKAIP1, AVEN, AXL, AZIN1,
B3GLCT, B3GNT4, B3GNT9, B4GALNT3, B4GALT1, B9D1, BABAM2, BACE1, BACH1, BAG4, BAG6, BAHD1, BAMBI, BANP, BAZ1B, BBOX1, BBX, BCAR1, BCAR3, BCAT2, BCKDHB, BCL11B, BCL2L1, BCL2L10, BCL2L11,
BCL2L13, BCL6, BCL7B, BCL9, BCL9L, BCO2, BCOR, BCS1L, BDH1, BDP1, BECN1, BEND4, BHLHE40, BICC1, BICD1, BICD2, BICRA, BID, BIN3, BIRC6, BKGD, BLCAP, BLOC1S3, BLOC1S4, BMAL1,
BMAL2, BMF, BMP2K, BMP7, BMP8A, BMPER, BNIP1, BNIP3, BNIP5, BOC, BOD1L1, BOLA1, BORCS6, BPGM, BRAT1, BRD4, BRD7, BRDT, BRF2, BRICD5, BRK1, BSCL2, BSDC1, BTBD16, BTD,
BTG1, BTG2, BUB1B, BZW1, C10orf90, C11orf52, C11orf68, C11orf86, C12orf60, C12orf71, C14orf180, C17orf78, C19orf12, C1GALT1, C1orf159, C1orf185, C1QB, C1QTNF3, C1RL, C22orf23, C2CD2, C2orf42, C2orf68, C2orf80, C3orf18,
C4orf46, C8orf34, C8orf58, C9orf72, CA3, CABCOCO1, CABP1, CABP4, CACNA1A, CACNA1C, CACNG7, CALD1, CALHM6, CALML3, CALU, CAMK1D, CAMK1G, CAMK2D, CAMP, CAMSAP2, CAND1, CANX, CAP1, CAPG, CAPN3,
CAPN8, CAPN9, CAPRIN1, CAPSL, CAPZA2, CARD10, CARF, CARHSP1, CARNS1, CARS1, CARS2, CASP8, CASP9, CASTOR2, CAT, CAV1, CAV2, CBFA2T2, CBLB, CBR1, CBX3, CBX4, CCBE1, CCDC122, CCDC124,
CCDC167, CCDC175, CCDC18, CCDC28A, CCDC54, CCDC57, CCDC68, CCDC73, CCDC80, CCDC87, CCDC88A, CCDC91, CCDC97, CCER1, CCL25, CCL26, CCN1, CCND2, CCNG2, CCNK, CCNL1, CCNL2, CCNT1, CCR7, CCSER2,
CCT3, CCT5, CCT6A, CCT6B, CCT8, CD109, CD164, CD200, CD28, CD300E, CD36, CD37, CD47, CD68, CD69, CD80, CD81, CD82, CD9, CD93, CDC27, CDC40, CDC42BPA, CDC42BPB, CDC42EP4,
CDC5L, CDC7, CDCA3, CDCA5, CDCA7, CDCA7L, CDH11, CDH13, CDH18, CDH2, CDH26, CDH5, CDHR2, CDIN1, CDIP1, CDIPT, CDK1, CDK14, CDK18, CDK19, CDK3, CDK8, CDKN1A, CDKN2A, CDKN2B,
CDKN2C, CDT1, CDX1, CDX2, CEBPB, CEBPG, CELA3A, CELF1, CELF2, CELF5, CENPO, CENPP, CENPV, CEP120, CEP20, CEP250, CEP95, CEPT1, CERS4, CERS6, CERT1, CES4A, CFAP36, CFAP91, CFI,
CFLAR, CFTR, CGGBP1, CGRRF1, CH25H, CHAD, CHAF1A, CHCHD3, CHCHD4, CHCHD5, CHD1, CHD9, CHIC2, CHID1, CHIT1, CHKA, CHMP5, CHP1, CHPF2, CHST11, CHST12, CHST13, CIBAR2, CIDEC, CILP2,
CIPC, CIRSR, CISH, CITED2, CIZ1, CKB, CKS1B, CLASP1, CLASP2, CLCA1, CLCA2, CLCN7, CLDN10, CLDN12, CLDN15, CLDN20, CLDN4, CLEC10A, CLEC11A, CLEC16A, CLEC2D, CLEC4F, CLIC5, CLIP2, CLN8,
CLP1, CLPP, CLPX, CLRN2, CLSTN3, CLUH, CLXN, CMIP, CMKLR1, CMTM4, CMTR1, CNBP, CNDP1, CNEP1R1, CNKSR3, CNNM2, CNOT8, CNST, CNTNAP2, COA7, COBLL1, COG2, COG4, COL12A1, COL15A1,
COL1A2, COL23A1, COL26A1, COL27A1, COL3A1, COL4A2, COL4A4, COL5A1, COL5A2, COL5A3, COL6A1, COL6A2, COMMD10, COMMD2, COMMD3, COMMD5, COMMD7, COMMD9, COMT, COPB1, COPS4, COPS6, COPS7B, COPS8, COQ10A,
COQ10B, COQ2, COQ3, COQ5, CORO1B, CORO2B, CORO6, COX11, COX19, COX20, COX8BP, COX8C, COXFA4, CPA2, CPA3, CPED1, CPM, CPN1, CPN2, CPNE5, CPSF2, CPSF6, CPSF7, CPT1A, CPVL,
CRADD, CRBN, CRCP, CREB3L1, CREB3L2, CREBL2, CREBRF, CRELD1, CREM, CRIM1, CRIPT, CROT, CRTC2, CRY2, CRYAA, CRYBA4, CS, CSDC2, CSDE1, CSNK1E, CSNK1G2, CSNK2A2, CSRP1, CST3, CSTF2T,
CSTF3, CSTPP1, CTH, CTIF, CTLA4, CTNNB1, CTNNBL1, CTNND1, CTSB, CTSL, CTU1, CUL5, CUTC, CWC22, CWF19L1, CX3CL1, CXCL1, CXCL12, CXCL5, CXCL9, CXCR1, CXCR5, CYB561, CYB5A, CYB5R3,
CYCS, CYLC2, CYP1B1, CYP21A2, CYP26B1, CYP2F1, CYP2U1, CYP4A11, CYP4F22, CYYR1, D2HGDH, DAAM1, DAB2IP, DAPK1, DAPK3, DAXX, DBI, DBR1, DBT, DCLRE1B, DCP1A, DCP1B, DCTN6, DCUN1D5, DDAH1,
DDHD2, DDI2, DDIT3, DDIT4, DDR2, DDX20, DDX28, DDX39A, DDX42, DDX5, DENND10, DENND1B, DENND2A, DENND4B, DENND6B, DENR, DEPTOR, DERA, DERL1, DESI1, DFFA, DGAT2, DGCR6, DGKD, DGKE,
DHCR7, DHODH, DHRS3, DHRS7, DHX15, DHX40, DHX8, DIAPH1, DIO3OS, DIPK1A, DIPK1B, DIRAS2, DIXDC1, DKK3, DLC1, DLD, DLG1, DLG2, DLX2, DMTN, DNAAF5, DNAH2, DNAH5, DNAH6, DNAJA2,
DNAJA4, DNAJB12, DNAJB6, DNAJB7, DNAJC11, DNAJC15, DNAJC17, DNAJC19, DNAJC24, DNAJC5B, DNM3, DNMT3A, DNTTIP1, DNTTIP2, DOCK5, DOCK8, DOCK9, DOHH, DOLPP1, DOT1L, DPAGT1, DPM1, DPP8, DPP9, DPY30,
DPYSL4, DR1, DRAM2, DRC10, DRC3, DRC8, DSN1, DST, DTL, DTWD1, DTX3L, DTX4, DUOX2, DUSP10, DUSP11, DUSP12, DUSP22, DUSP4, DUSP5, DUSP6, DYNC1LI1, DYNLRB1, DYNLT1, DYRK1A, DYRK2,
DYSF, DYTN, E2F3, EARS2, EBF1, EBF2, ECE1, ECH1, ECI1, ECI2, EDAR, EDC4, EDEM1, EDN2, EDNRA, EEA1, EEF1AKMT2, EEF1E1, EEF1G, EEF2, EEF2K, EEIG2, EFCAB11, EFCAB14, EFCAB7,
EFEMP1, EFEMP2, EFNA5, EFNB2, EGFL7, EGLN3, EGR1, EHD1, EHHADH, EI24, EIF1AX, EIF1B, EIF2AK1, EIF2B3, EIF2B5, EIF3A, EIF3F, EIF4E2, EIF4E3, EIF4EBP1, EIF4ENIF1, EIF4G1, EIF4H, EIF5B, ELK4,
ELL, ELMO2, ELMOD3, ELOVL5, ELOVL6, ELP6, EMC2, EMC4, EMC6, EMC7, EMG1, EMILIN1, EML6, ENC1, ENDOD1, ENO1, ENO2, ENOX1, ENTPD5, ENTREP1, ENY2, EOGT, EPB41L3, EPB41L4A, EPCIP,
EPGN, EPHA6, EPHX1, EPN2, EPS8, EPSTI1, ERC1, ERC2, ERCC4, ERCC5, ERF, ERGIC1, ERLIN1, ERLIN2, ERMARD, ERP29, ERRFI1, ESM1, ESYT1, ETFA, ETFBKMT, ETNK1, ETS1, ETV3, ETV6,
EVA1C, EVX1, EXOC4, EXOC6B, F11R, F3, FA2H, FAAP20, FABP3, FABP4, FABP5, FADS1, FADS2, FADS3, FAM107B, FAM110B, FAM110C, FAM117A, FAM120A, FAM120B, FAM133B, FAM13A, FAM151A, FAM180A, FAM181B,
FAM209B, FAM20B, FAM20C, FAM219B, FAM220A, FAM43A, FAM50B, FAM53A, FAM53B, FAM76A, FAM89A, FANK1, FAR2, FARP1, FAT3, FAT4, FBLN2, FBN2, FBP1, FBXL14, FBXL15, FBXL17, FBXL18, FBXO11, FBXO16,
FBXO21, FBXO36, FBXO4, FBXO42, FBXO45, FBXO7, FBXW2, FBXW8, FBXW9, FCF1, FCGRT, FDX1, FEM1A, FERMT1, FERRY3, FFAR4, FGD6, FGF1, FGF10, FGF2, FGFR1, FGFR2, FGGY, FGL1, FHIP2A,
FHL2, FIGN, FIGNL1, FILIP1L, FKBP10, FKBP1A, FKBP5, FKBPL, FKRP, FLOT2, FLRT3, FMC1, FMNL2, FMOD, FNBP4, FNDC3A, FNDC3B, FNDC7, FNDC8, FNIP1, FNTB, FOLR1, FOS, FOSL1, FOSL2,
FOXD1, FOXJ2, FOXJ3, FOXN2, FOXO1, FOXP1, FOXS1, FPR1, FRAT1, FRG1, FRMD4A, FRMD4B, FRMD6, FRMD8, FRRS1L, FSAF1, FSCN1, FST, FSTL1, FSTL4, FTH1, FTSJ1, FUBP1, FUNDC2, FUT8,
FXN, FYTTD1, FZD1, FZD2, FZD4, FZD7, G0S2, G6PC1, GABARAPL1, GABRG3, GADD45A, GADD45G, GAK, GALE, GALK2, GALNS, GALNT12, GALNT13, GALNT18, GALNT2, GALNT6, GALNT9, GANAB, GANC, GAP43,
GAPT, GARIN1A, GARRE1, GARS1, GART, GAS1, GASK1B, GATA6, GATB, GBP2, GBP3, GBP5, GBX1, GCGR, GCHFR, GCLM, GCNT2, GCSH, GDA, GDF5, GDPD2, GFOD1, GFPT1, GGCT, GGTA1P,
GHITM, GID4, GIN1, GINS1, GINS3, GINS4, GIT2, GLCCI1, GLG1, GLI2, GLIPR2, GLIS3, GLRX, GLRX5, GLS2, GLTP, GMCL1, GMDS, GMPR, GMPS, GNA14, GNAQ, GNAS, GNAT3, GNE,
GNL1, GNPAT, GNPTAB, GOLGA4, GORAB, GOSR1, GOT1, GPAM, GPAT3, GPATCH2, GPC6, GPD1, GPD2, GPM6A, GPR146, GPR156, GPR61, GPR88, GPRC5B, GPX1, GPX4, GRAMD1A, GRAMD1B, GRAMD4, GRB2,
GRHL1, GRHPR, GRIN2B, GRK4, GRK5, GRK6, GRM4, GRN, GRPEL1, GRXCR2, GSDMC, GSDME, GSE1, GSN, GSR, GSTA4, GSTO1, GSTP1, GSTT2, GSX2, GTF2A1, GTF2B, GTF2F1, GTF2H4, GTF2IRD1,
GTF3C3, GTF3C5, GTPBP1, GUCY1B2, GUCY2GP, GUF1, H1-8, H2BC12, H2BC13, H2BC9, H3-3B, H3C6, H6PD, HAAO, HACD2, HACD4, HACE1, HACL1, HACL2, HADH, HAPSTR1, HAS2-AS1, HAT1, HAUS1, HCAR2,
HCFC1, HCFC1R1, HCLS1, HCRT, HDAC4, HDAC8, HDDC2, HDGF, HDHD3, HDHD5, HEATR5A, HECA, HECTD2, HEG1, HELB, HELLS, HELT, HEMK2, HERC2, HES1, HES7, HEXA, HEXD, HEXIM1, HEXIM2,
HEY2, HHIPL1, HIBADH, HIC1, HIF1A, HILPDA, HIPK2, HIRA, HIVEP1, HIVEP2, HIVEP3, HK2, HLA-E, HLX, HMG20A, HMGB1, HMGN5, HMOX1, HNRNPA0, HNRNPA2B1, HNRNPA3, HNRNPD, HNRNPL, HNRNPLL, HNRNPU,
HOOK3, HOXA1, HOXA2, HOXA6, HOXA7, HOXC8, HPGD, HPRT1, HPSE2, HRCT1, HRH2, HRK, HSD17B10, HSD17B12, HSD17B13, HSDL2, HSPA12A, HSPA13, HSPA4L, HSPA5, HSPA9, HSPB8, HSPD1, HSPG2, HSPH1,
HTR7, HTRA3, HUS1B, HYAL2, HYCC1, IBA57, ICE2, ID1, ID3, ID4, IDE, IDI1, IDO2, IER2, IFFO1, IFI16, IFI44L, IFITM2, IFNA13, IFNAR1, IFNG, IFRD1, IFT140, IFT22, IFT27,
IFT38, IGBP1, IGF1, IGF2BP2, IGF2BP3, IGFBP4, IGFBP7, IGSF10, IL17F, IL17RC, IL2RA, IMMP1L, IMMP2L, IMMT, IMPA1, IMPG2, INA, INCENP, ING3, ING4, INHBA, INHBB, INMT, INO80C, INSIG1,
INSR, INTS12, INTS13, INTS4, INTS7, INVS, IPO5, IPPK, IQSEC1, IRAK1BP1, IRAK2, IRF2, IRF2BP2, IRF2BPL, IRF4, IRGM, IRGQ, IRS1, IRS2, IRX3, ISCU, ISOC2, ITGA3, ITGA7, ITGAE,
ITGB2, ITIH5, ITM2B, ITPK1, ITPR1, ITSN1, JADE1, JADE2, JAG1, JAGN1, JAK3, JAKMIP3, JARID2, JAZF1, JCAD, JKAMP, JMJD4, JUN, JUNB, KALRN, KANSL2, KAT14, KAT2B, KATNAL1, KATNIP,
KAZALD1, KBTBD11, KBTBD12, KBTBD8, KCMF1, KCNA7, KCNC2, KCNE2, KCNK15, KCNK16, KCNK3, KCNK6, KCNN1, KCNQ1OT1, KCNQ4, KCTD10, KCTD12, KCTD2, KCTD20, KCTD7, KDM3A, KDM4A, KDM5A, KDM5B, KDM5C,
KDM7A, KDR, KGD4, KIAA0040, KIAA0232, KIAA1191, KIF13A, KIF13B, KIF16B, KIF18A, KIF1A, KIF21A, KIF3C, KIF5C, KIFC3, KITLG, KIZ, KLB, KLF11, KLF13, KLF14, KLF15, KLF2, KLF3, KLF4,
KLF6, KLF7, KLF9, KLHDC10, KLHDC7A, KLHL2, KLHL25, KLHL42, KLHL5, KLHL8, KLRB1, KMT2E, KNSTRN, KPNA3, KRAS, KRT36, KRT79, KRT8, KRT80, KRTAP11-1, KSR1, KYAT3, L3MBTL1, LACTB2, LAMA2,
LAMA4, LAMB1, LAMC2, LAMTOR5, LAPTM4A, LARGE1, LARP1, LARP4B, LARP7, LASP1, LAX1, LBR, LCA5L, LCK, LCLAT1, LCOR, LCORL, LDB3, LDHA, LDLRAP1, LDOC1, LEF1, LEKR1, LENEP, LEO1,
LGALSL, LGR4, LHFPL2, LHFPL6, LHX2, LHX8, LIM2, LIMS2, LIN52, LIN7A, LIN9, LIPA, LIPE, LITAF, LKAAEAR1, LMAN2L, LMBRD1, LMLN, LMNA, LMO4, LMTK1, LNPEP, LNX1, LOC100129361, LOC101928761,
LOC102723545, LOC152586, LOC81691, LONRF2, LOXL1, LPGAT1, LPIN1, LPIN3, LPL, LPP, LPXN, LRCH3, LRIG1, LRIG2, LRP5, LRRC27, LRRC36, LRRC39, LRRC4, LRRC59, LRRC8D, LRRFIP1, LRRIQ3, LRRK1, LRRK2,
LRRN4, LSM14A, LSM2, LSM3, LSM6, LTBP2, LTBP3, LTC4S, LUC7L, LUC7L2, LURAP1L, LVRN, LY6E, LY75, LY86, LYPD1, LYPD6B, LYPLA1, LYRM1, LYST, LYZ, LZTS2, MAB21L1, MAD1L1, MAF,
MAFF, MAGI1, MAGI3, MAIP1, MALT1, MAML2, MAN1C1, MAN2A1, MANSC1, MAP3K1, MAP3K11, MAP3K14, MAP3K4, MAP3K8, MAP4K3, MAP4K4, MAP7, MAPK14, MAPK6, MAPK8, MAPK8IP1, MAPKAPK2, MAPRE1, MAPRE3, MARCKS,
MARK2, MARVELD1, MAS1, MASP1, MAST1, MAST4, MAT2A, MATN2, MAU2, MBLAC1, MBNL1, MBNL2, MBOAT1, MBP, MBTD1, MC2R, MC3R, MCF2L, MCL1, MCPH1, MCRIP2, MCTS2, MDC1, MDFIC, MDH1,
MDM2, MECOM, MED11, MED13L, MED27, MED4, MED8, MEDAG, MEF2D, MEGF9, MEIS2, MEMO1, MESP1, MET, METRNL, METTL24, METTL9, MEX3A, MGAT1, MGAT4B, MGAT5, MGLL, MGRN1, MGST3, MICAL3,
MICOS10, MID1, MIDN, MIMS1, MINDY4, MINK1, MINPP1, MIPOL1, MIR1-2, MIR100, MIR129-1, MIR129-2, MIR139, MIR145, MIR148A, MIR184, MIR192, MIR204, MIR21, MIR22, MIR222, MIR23A, MIR26B, MIR30A, MIR30B,
MIR31, MIR324, MIR410, MIR568, MIR582, MIR598, MIR760, MIR802, MIS18A, MITD1, MKLN1, MLANA, MLPH, MLXIP, MLXIPL, MMADHC, MMD, MMD2, MME, MMP19, MMP23B, MMP28, MN1, MNAT1, MND1,
MNT, MOB1A, MOB1B, MOB2, MOB3A, MOCS1, MOCS3, MOGAT1, MORC3, MOSPD3, MPC1, MPC2, MPDZ, MPG, MPHOSPH9, MPP2, MPP7, MPRIP, MPST, MRAP, MRM1, MRM2, MRNIP, MROH2A, MRPL1,
MRPL11, MRPL16, MRPL21, MRPL30, MRPL33, MRPL34, MRPL39, MRPL43, MRPL46, MRPL53, MRPL9, MRPS18A, MRPS18B, MRPS18C, MRPS23, MRPS6, MRRF, MRTFB, MSANTD1, MSL1, MSL2, MSMO1, MSRB3, MTA2, MTA3,
MTAP, MTARC1, MTARC2, MTCH2, MTDH, MTF2, MTHFD1L, MTHFD2L, MTHFR, MTM1, MTMR10, MTMR14, MTMR3, MTMR4, MTOR, MTPAP, MTX2, MUC13, MUL1, MUM1, MUSK, MVK, MXD1, MXI1, MYBL1,
MYBPC1, MYBPC3, MYC, MYH10, MYH9, MYL10, MYL12B, MYL4, MYLIP, MYLK, MYLK2, MYLK4, MYNN, MYO1C, MYO5C, MYOM3, MYPOP, MYRFL, MYRIP, MYT1L, MZT2B, N4BP1, N4BP2, N4BP2L1, NAA10,
NAA20, NAA25, NAA30, NAA40, NABP1, NAF1, NAGK, NAIF1, NALF1, NAMPT, NANOG, NANP, NAPEPLD, NARF, NAT1, NAT10, NAT2, NAV1, NAV3, NAXE, NBAS, NBN, NBR1, NCALD, NCBP1,
NCK2, NCKAP5L, NCOA1, NCOA3, NCOA4, NCOR2, NDC80, NDRG3, NDST3, NDUFA10, NDUFAF1, NDUFB10, NDUFB2, NDUFB3, NDUFB5, NDUFB7, NDUFC2, NDUFS4, NDUFV1, NEAT1, NEB, NECAP1, NEDD4, NEDD4L, NEDD9,
NEK2, NEK6, NEK7, NELFA, NENF, NEURL1B, NFAT5, NFATC1, NFE2L1, NFE2L2, NFIB, NFIL3, NFIX, NFKB2, NFKBIZ, NGLY1, NGRN, NHLRC4, NHSL3, NID1, NIF3L1, NINL, NIPBL, NKIRAS1, NLN,
NLRC3, NLRC5, NMNAT2, NMT1, NMU, NNAT, NNMT, NOC3L, NOC4L, NOCT, NOL11, NOL8, NOLC1, NOM1, NOP2, NOP56, NOTCH3, NOVA1, NOXRED1, NPAT, NPC1, NPL, NPLOC4, NPNT, NPR3,
NQO1, NR1D1, NR2C2, NR2F2, NR4A3, NR6A1, NRBF2, NRF1, NRG1, NRG4, NRIP1, NRP1, NSFL1C, NSMCE2, NT5C2, NT5E, NTMT2, NTSR2, NUDT1, NUDT18, NUDT5, NUF2, NUFIP2, NUP107, NUP205,
NUP214, NUP54, NXF1, NXPH1, OAF, ODF2L, OGFOD2, OIT3, OLFML2A, OMA1, ONECUT3, OPA1, OR13A1, OR2F1, OR6S1, ORAI1, ORMDL3, OSBPL10, OSBPL11, OSBPL1A, OSBPL3, OSBPL9, OSGIN2, OSR1, OTUD5,
OTUD7B, OTULIN, OVOS2P, OXNAD1, P2RX5, P2RX7, P2RY1, P3H2, PABPC1, PABPN1, PABPN1L, PACRG, PAFAH2, PAH, PAICS, PAIP2, PAK1, PAK3, PALB2, PALLD, PALM, PALM2AKAP2, PALMD, PANK3, PANX3,
PAPOLA, PAPPA2, PAQR3, PAQR9, PARD3, PARP11, PARP16, PARP9, PARVA, PATJ, PAX3, PBX1, PBX2, PC, PCBP1, PCBP2, PCDH1, PCDH18, PCDH19, PCDH7, PCDHAC2, PCED1B, PCGF5, PCK1, PCNX4,
PCSK4, PDCL2, PDCL3, PDE1A, PDE3B, PDE4B, PDE4DIP, PDE6B, PDGFC, PDGFRA, PDHX, PDIA4, PDK4, PDLIM5, PDP2, PDS5A, PDSS1, PDZD2, PDZRN3, PECAM1, PECR, PEG10, PEMT, PER1, PET117,
PEX1, PEX10, PEX11A, PEX19, PEX2, PEX26, PFKFB1, PFKP, PFN2, PGM2, PGPEP1, PGRMC2, PHB2, PHF12, PHF20, PHF23, PHF5A, PHKB, PHLDA1, PHLPP1, PHOX2B, PHTF2, PHYH, PICALM, PIF1,
PIGL, PIGP, PIGV, PIGW, PIK3AP1, PIK3C2B, PIK3CA, PIK3CG, PIK3R1, PIKFYVE, PIM3, PIP5K1B, PITPNM1, PITPNM2, PITRM1, PIWIL4, PJA1, PKD1L2, PKD1L3, PKD2L2, PKDCC, PKIG, PKM, PKN3, PKNOX1,
PLA2G15, PLA2G4B, PLA2G4F, PLA2R1, PLAAT1, PLAAT3, PLAC8, PLBD1, PLCB1, PLCB4, PLCE1, PLCG1, PLEK2, PLEKHA3, PLEKHA8, PLEKHG6, PLEKHH2, PLEKHM1, PLEKHM2, PLEKHM3, PLET1, PLIN2, PLIN5, PLPP3, PLSCR2,
PLTP, PMCH, PMEPA1, PMFBP1, PMP22, PMPCB, PMS2, PNISR, PNPLA2, PNPLA6, PNRC1, POC1B, PODN, POFUT3, POLD4, POLE3, POLE4, POLQ, POLR1C, POLR1D, POLR1E, POLR2H, POLR2J, POLR3B, POLR3F,
POLR3GL, POLR3K, POMP, POMT1, PON2, POP4, POR, POU6F1, PPA1, PPARG, PPARGC1A, PPCDC, PPDPF, PPFIA4, PPID, PPIL1, PPIL6, PPM1A, PPM1G, PPM1H, PPM1L, PPP1CB, PPP1R10, PPP1R18, PPP1R1C,
PPP1R3C, PPP1R3D, PPP1R3G, PPP1R9A, PPP1R9B, PRKN, PRMT2IP, PRXL2A, RACK1, RESF1, RETREG3, RFLNA, RIGI, RMP64, RTRAF, RUSF1, SACK1A, SACK1F, SAXO5, SELENOI, SHLD1, SLF2, SPOUT1, SPRING1, STEEP1,
TAFA2, TASL, TCIM, TEDC2, TESMIN, TEX44, TIMCC, TLCD3B, TMEM267, TSLIG2, TSLIG3A, TSLIG3B, VPS26C, VPS35L, VSIR, YJU2
